intermediate stratum of r7BL
Mus musculus, Enrichr library Allen Brain Atlas

Set type: genes expressed above or below the brain average in a brain structure
Resource: http://www.brain-map.org/

Up-regulated or higher (301):
F11, Pphln1, Impg1, Gpx7, Asb14, Asb11, Mesp2, Cby3, Pou4f1, Ddx11, Heatr6, Tmem128, Edem1, Il10ra, Tnni3k, KIAA1324L, Ttbk1, Ddb2, Gsdme, Ccr4, Kcna7, Tbc1d15, Khk, Dnai7, Col2a1,
St8sia4, Vegfd, Ppp2r3c, Ttc9c, Mrpl33, Gtf3a, Mospd3, Prss35, Lims1, Foxo4, Yipf7, Krt4, Trmt11, Pcyt1b, Tmco5a, Shq1, Ankar, Pspn, Barhl1, Stox1, Wdr70, LOC100505478, Hilpda, Pxk, Them4,
Casp8ap2, Fshb, Itga1, Tjp3, C2cd4a, Snx8, Tnnt2, Slc22a5, Tph2, Srms, Wbp2nl, Frs3, Gphb5, Prodh2, Foxr1, Slc18a1, Rnf213, Parp16, Nrap, Pjvk, Cabyr, Abtb2, Chrnb3, Tigd4, Wnt10b,
Zfp3, Lrsam1, Spn, Ppp1r27, Awat1, Zbtb7c, Ambn, Foxa3, Il12rb1, Tmc4, Mettl21a, Ccs, Ghrh, Wnt4, Etv3, Kcna10, Spint4, Klf1, C1ORF74, Mboat1, Ing1, Engase, Nlrp9b, She, Zmpste24,
Dmrta1, Slc38a4, Sycp3, Zhx3, Parvb, C8ORF74, Nfe2l2, Tm7sf2, C16ORF62, Cass4, Fam170b, Ints9, Mapk12, Agr2, Ano2, Zfp69, Adam19, Tas2r138, Nodal, C16ORF78, CXORF23, Rab44, Sat2, Thada, Ptprm,
Setbp1, Usp50, Rcc1l, Sycn, Gpha2, Dnd1, Thtpa, Il6ra, Thsd4, Tbx15, Olig3, Nrg4, Dnali1, Mall, Naf1, Zdhhc21, Fam89a, Spaca4, Ly6g6d, Irgm1, Alg9, Bpifc, Cyp1b1, C10ORF2, S1pr4,
Nek11, Trdn, Fam111a, Prrx2, Pcnx3, Ciao2a, Rwdd2b, Folr2, Nod2, Cideb, Birc3, Slc33a2, Tnfsf18, Crygs, Bet1l, Cdca4, Kctd5, Mmp3, Mettl15, Med8, ZNF559-ZNF177, Taf5, Dpysl4, Zfp618, Or13a1,
Krt28, Gbx2, Popdc2, Prkab1, Or4m1, Adgre1, Tnni3, Slc10a5, Gucy2f, Ddx60, Prrg1, Angptl6, Otop3, Flt3l, Pou4f3, Cyp7a1, Zfp341, Gpr183, Mc4r, Xpnpep2, Prg3, Hectd3, Wdfy4, Bpifa3, Ccno,
Slc1a7, Ccne2, Jak3, Gabrr1, ZNF362, Itpr3, Tpcn2, Taf1d, Patl2, Mrpl30, Dis3l, Rbm4b, Fbxo17, Phkg1, Sema4a, Slc22a2, Avl9, Gp9, Plk3, Polr3e, Pde8a, C16ORF58, Fcgbp, Apoa5, CALML5,
Hmx1, KIAA1751, Dbh, Scn9a, Or4k1, Wdr72, Samd3, Il18rap, TAS2R60, Cav1, Map4k5, Axin1, Dio1, Gna14, Alkbh3, Rap2c, Fgf20, Amdhd2, Ddr1, Vwc2l, Phox2a, Ccdc34, Klhl8, Ahsg, Zp2,
Kat5, Gemin5, Exosc1, Lrriq4, Csgalnact2, H3c8, Msgn1, Rnf222, Frg1, Cln8, ERVFRD-1, Prss42, Dapl1, Edn2, G6pc1, Kiss1, Zfp654, Ptprt, Smo, Qrsl1, Ggct, Trpv1, Kdm5d, Prune2, Ttc34,
Gba1, Tnfrsf11b, Vps50, Adamtsl4, Cd300lf, Nsun6, Tmtc2, Wdr89, KIAA0391, Nr1h3, Rbms1, Plac8, Relb, Mc3r, Wnt2b, C1ORF68, Best2, Pgc, Ucp3, Fmn1, Or10v1, Gtf3c5, Or2c1, Hnrnpr, Apoa1,
Evx2

Down-regulated or lower (300):
Zfp426, Vegfa, Anks4b, Ifitm3, Fam32a, Ddx5, Syne2, Kat2a, Arhgef26, Rtn4, Fxr2, Rpl11, Blk, Tspan15, Mlf2, S100a8, Rnf8, Eps8l2, Tafa3, Gria2, Cilk1, Atp6v1c1, Neu3, Galt, Esam,
Copb1, Fli1, Mak, Ssx2ip, Aida, Ebi3, Uaca, Zfp74, Tjp2, St8sia2, Kansl1, Cpox, Epyc, Tmc8, E2f1, Cdc42bpa, Gdf6, Pum1, Alk, Lman1, Atp1b2, Apoe, Pitx2, Tekt5, Pogk,
Ubl7, Per2, Amotl2, Zdhhc7, Commd7, Tmem132a, C17ORF70, Cct2, Plec, Ttyh1, Acin1, Zfp664, Atat1, Aldh3a2, Ccnl2, Mettl25b, Prrc2a, Ano1, Bicdl2, Ptk2, Esco1, F2rl1, Alx3, Cd200r1l, Nxph3,
Fam20a, Cnfn, Pank3, Sdc3, Olfml3, Gprasp1, Psd2, Itm2b, Cnnm4, Spon1, Rad51, Cd300a, Flcn, Wwtr1, Gpr162, Plcl2, Sh3rf2, Olah, Kcnf1, Dis3l2, Rnf122, Agxt, Rsph4a, Mtfr1, Ahsa1,
Leng8, Nr2f2, Fkbp1a, Slc7a11, Elmo2, Areg, Rpf2, Fbxo22, Sox8, Ndufb11, Krabd3, Naa35, Lancl1, Acadvl, Ednrb, Banp, Barhl2, Slc10a2, Ddo, Pthlh, Myo1b, Iffo2, Tmem59l, Rfx4, Emx1,
Syt6, Gga1, Syce1, Mettl8, Agbl5, Prrc2c, Nucks1, Rln1, Mansc1, Cdk5, Zbtb22, ZNF648, Apold1, Ilk, Utp23, Slc50a1, Mat2a, Utp11, Mpv17l2, C7ORF25, Pkd1, Ubp1, Dpep2, Sergef, Ereg,
Rnase4, Pes1, FAHD2B, Podnl1, ZNF644, Dnajc4, Sike1, Chrnb2, Usp24, Cert1, Pnpla1, Acox1, Sdhc, Ap4e1, Med17, Asrgl1, Ccnt2, Hacl2, Clk4, Kcnj9, Zhx2, Rbbp7, Gja1, Hmgn1, Sdccag8,
P4hb, Hmg20a, Zp1, Slc17a9, Prpf6, Cstf3, Metap2, Igfbpl1, Fam20b, Ugt2a2, Rgs13, HMP19, C21ORF2, Polr2d, Svbp, Syne1, Maff, Lratd2, Fcsk, Kdm5b, Dgat2, Fermt1, Sh3pxd2b, Unc13b, Pgpep1,
Il1rn, Cyba, Myt1l, Rangap1, Sobp, Cd44, Prdm9, Abhd13, C16ORF91, Slc27a1, Pdx1, Fam81a, Bcar3, Rpl21, Gjc1, Cavin3, Atn1, Hnrnpu, Tpsg1, Alas1, Lztr1, Whr1, Otud6a, Cdk5r2, Tnrc18,
Fgf3, Slc6a1, Scrn1, Gpr146, Cirsr, Slc29a3, Adgrl3, Or5ar1, Rfwd3, Atp6v0a2, Olig2, Snd1, Clip2, UGT1A4, C1qc, Rhpn2, ZNF780A, Thrap3, Fbxo4, Wfs1, St8sia6, Slc71a2, ZNF91, Stk16, Nup88,
Unc45a, Armc5, Fkbp15, Paf1, Kcnk16, Armc1, Cyp20a1, Klf4, Laptm5, Sesn2, Eif2ak2, Lrrc4b, Vtn, Etv4, Mprip, Pcdha6, Il31ra, Rnase13, C10ORF54, Hnrnpl, Sap130, Mrpl2, Fam133b, Guk1, Cd47,
Dctn5, Grin2b, Ctsf, Arhgap1, Zfp12, Pdzd11, Pou3f2, Prkg1, Fkbp10, ZNF7, Vash1, Atp6v1e2, Dolk, Ucn, Mpp3, Exosc10, Med29, Arhgap4, Inpp1, Api5, Anapc16, Tlx1, Pigyl, Aco1, Casp6
